Organism: Arabidopsis thaliana
Source: Plant Cistrome DAP-seq (O'Malley et al. 2016) (part 2 of 2)
Assay: DAP-seq on PCR-amplified, unmethylated leaf genomic DNA
Peaks: 12065
Target rule: peak summit from 1,000 bp upstream to 200 bp downstream of the gene start

Genes with a peak near their start, continued:
AT1G33930, AT1G21065, AT2G03270, AT3G15890, AT5G04690, AT1G48280, AT5G19090, AT3G13950, AT1G60760, KAPP, AT3G49796, AT3G60850, AT1G01630, AT2G03690, AT5G07152, ZPR1, AT5G59650, AT5G65610, CYCB2;4, AT1G09390, AT1G76370, AT3G02910, AT3G25950, AT5G26090, AT2G34540,
AT5G46580, ASIL2, AT3G61770, PMT2, AT5G63150, PLA-I{gamma}1, AT1G51850, AT4G15840, SIP1A, RALFL18, AT1G43005, AT5G46013, AT2G38500, ACA7, MAC5C, AT3G23600, AT3G01513, AT3G51640, AT1G72620, AT5G48605, AT5G59760, AT4G30770, AT3G61947, AT2G04063, WRKY48,
SSL4, AT4G10370, AT3G06868, LDL2, OPT1, TET10, AT5G28040, AT1G76220, AT3G20150, AT1G15002, ELI3-1, AT1G05785, ARLA1C, AT2G26200, AT5G37950, AT1G78915, AT5G02180, Cand1, CYP71B24, CWINV5, TRM5, ORP1B, AT1G06580, SUMM2, ACR6,
FaTA, AT1G04890, AT2G18750, AT3G27340, AT1G11370, GNL2, ROPGEF1, ATSMC2, WRKY8, AT5G48360, RMA1, AT1G67035, AT2G46535, CYP705A20, AT3G26742, BETA-TIP, MRH1, AT2G47150, AT3G29340, SK12, AT3G51500, AT1G66475, LSH1, AT1G20540, AT4G26005,
UBC10, LOL2, ARL, bHLH093, MIR849, NOXY2, AT5G28642, AT1G68330, RAB28, AT1G11684, TET17, AT4G08630, AT1G26490, SNOR105, AT4G01340, AT5G04960, AT2G18200, AT1G04230, AT1G76020, PIP5K3, AT3G11450, AT1G66760, AT4G30500, AT3G53930, AT4G03340,
BIN4, HSA32, PnsB5, AT1G70949, bZIP44, AT5G49138, AtPOT1b, AT5G62800, HVA22E, AT5G40320, CYP81K2, DGL1, AT3G49480, SYP132, AT5G54420, ELF4-L3, AMT2, AT2G04080, AT1G77160, AT3G46860, PBP1, GGH3, AT5G59845, MNP, AGL93,
AT5G10890, COBL6, MS2, AT1G51405, AT1G04320, TRB1, EIL1, TRM10, AT2G39580, AT1G61750, AT3G30460, AT1G05170, AT1G05440, AT2G05160, AT1G12530, AT4G29440, AT2G34590, AT1G66480, AT1G36970, ANL2, BCA5, AT2G15440, AT2G40390, ROC3, AT1G15620,
AT1G11915, AT3G62650, AT2G15560, AT1G17670, AT3G51930, EDA32, AT4G02010, iqd32, ENODL12, AT3G03405, SNRK2.1, AT5G24970, MIR166a, AT3G03773, ENODL14, NAC048, SIP1, AT3G45730, FAS2, AT1G23120, MYB73, PORA, AT5G38920, AT4G39150, AT1G18460,
AT4G39170, EHD1, AT2G44760, AT1G05650, HAP2, SAM1, AT2G24580, NG1, AT1G53633, AT4G21920, AT4G35710, AT3G23550, ERO2, ATCHX5, HOG1, XRCC2, AT4G01245, TMO6, RL3, IMK2, NRPA2, YSL5, AAO2, AT4G02840, AT3G28280,
AT3G05990, MGT10, AT5G65820, AT3G29636, DBE1, EDA39, AT1G63340, HXK2, AT5G46600, LEA14, AT3G24840, AT5G18550, AT4G02320, AT2G46940, CAX3, MYB87, CYP86A7, LHCB4.1, DRP5A, GPAT7, AT1G20065, CBP60G, VRN1, AT5G54000, CYP79B2,
AT5G53310, AT5G05300, AT2G05510, ENP, AT4G11175, ABCE3, SUB, AT2G16760, TTG1, ACDO1, AT3G24180, AT2G36730, MIR866, AT3G02610, AT3G62070, AT5G05310, AT4G33865, AT5G17280, MFP2, ATRAD17, ABCG19, AT3G26990, AT2G41040, SKIP1, AT5G14450,
EXO70H3, STP11, AT4G19150, AT3G61117, FUT10, AT1G56145, AT2G45695, AT5G03837, AT3G03510, AT5G01420, ALAAT2, PEN3, AT5G38195, AT3G21940, AT4G11440, AT1G20280, AT2G27930, AT5G24050, BGLU25, AT5G53730, AT1G21990, AT4G23432, AT2G40765, ATG8B, AT5G61240,
AT1G71980, GATA7, AT5G56910, MCCA, AT5G55520, AT5G33355, AT5G11730, AT5G11850, G3Pp3, PLP4, AT3G44710, CSY5, AT5G57345, AT5G47480, AT4G08330, OFP9, AT5G47490, AT4G02830, AT5G27560, GLTP3, AT1G68630, DPA, PAL2, AT2G22155, CYP82F1,
DFL1, CDC20.5, AT1G35560, ROC1, AT3G43829, AT4G00390, AT5G65250, AT3G10470, AT5G52882, NP3, AT5G37980, AT5G27290, AT2G28360, GRH1, MEO, AT1G73602, SPL12, PTAC12, APO3, AT4G32390, AT4G36245, AT3G18640, AT4G39675, GAUT11, FRD3,
AT3G13880, AT1G54930, GER1, AT3G13030, AT3G09340, AT5G50890, LCR15, AT1G65570, AT5G45475, TKL, AT1G64190, AT1G17150, AT5G27950, AT3G23750, AT2G37600, AT3G14280, CAF1a, AT3G02220, AT2G03700, COBL5, SK1, AT1G51820, TRM15, AT2G23270, APK,
AGO10, WOX13, AT1G74570, AT3G24850, SDHAF2, AT5G19110, AT4G22610, AT2G31610, DML2, AT2G46050, AT1G01260, CES101, PMDH2, IPT5, AT2G44070, XTH20, AT4G28370, CYP706A6, AT5G03870, ERL1, GL22, AT1G51370, ftsh7, AT1G70480, AT1G60410,
AT3G60320, AT2G23530, Y14, AT5G40750, AT3G23450, AT1G55890, AT4G10000, AT5G25530, AT2G14060, AT1G61590, RCI3, AT1G07100, EXO70F1, TOC33, ECHIA, SDE3, EMB140, AT5G51570, AT1G55175, AGL54, AT2G39300, AT3G23840, NFU1, AT4G11355, AT3G27870,
TBL4, AT3G51644, FIP1, AT2G43110, PLS, AT4G17180, VCS, GSTU16, AT5G58720, AT5G56670, AT3G25600, SRF7, ACI1, CSLB04, CPK26, AT2G46375, STOP1, ADK1, TRX5, TUB6, AT3G49307, AT4G12280, GLL22, BRL3, AT2G17695,
BGLU45, AT1G58265, AT1G20135, MC9, AT5G11090, HSP17.6A, AT2G40020, AT2G20070, AT2G17990, AT2G36815, RTFL22, PP2-A13, PGM3, AT1G54410, AT1G68920, ABI4, NHD2, AT3G06240, AT5G47160, AT4G03370, AT5G26710, AT5G54410, AT3G52700, APA1, AT5G48740,
AT4G04730, AT3G21990, AT4G07390, AT1G63520, AT4G14650, ACS11, WNK2, AT5G64910, AT3G42140, SEC10, NAC015, AT3G26000, AT2G30730, MYC3, MYB90, AGO3, AT1G01940, AT1G15330, AT3G03828, AIB, AT1G11010, AT2G10921, AT4G16490, AT1G74300, AT1G24575,
AT1G03070, AT2G44280, AT3G05110, RGTA2, AT4G26490, AFH14, AT1G76460, AT5G45220, 5PTASE13, PRP40A, AT5G59140, AT5G19840, AT1G28580, TBL35, AGP1, AT1G51380, AT5G54300, AT5G67170, USP, TTN1, NVL, FLP, AT1G06980, AT3G58000, AT5G18940,
AT1G77610, emb1579, XTH9, AT5G64100, PAP3, AT1G52750, AT5G60370, IDL1, AT2G36680, AT4G10845, PRXR1, AT5G41860, AT2G47780, AT2G44120, TPK4, AT1G72510, GLR2.4, AT3G49150, MAKR4, PFK1, TGA7, ALY1, AT3G46480, AT5G45700, EMB1895,
VAMP725, CYP702A2, AT5G36980, AT5G02230, AT1G59865, AT5G28910, AT1G32225, AT3G62120, AT2G40820, AT1G04780, AT2G35910, AT3G22450, MAA3, AT1G05660, AT5G37310, AT2G36632, AT2G39518, AT1G70950, HTA13, SCPL7, TBL39, NPSN13, AT5G41850, PKL, AT1G11880,
AT5G35540, AT5G13100, EMB3129, MIF3, AT1G73860, UNE9, AT2G14520, AT1G34042, LBD37, P5CS2, AT1G33470, AT5G39920, NUC-L1, AT3G53770, PNG1, AT2G29250, BBX12, HSFA1E, AT3G31068, AT4G21930, ACS9, AT4G11550, ICK5, LTP2, GSTL2,
RAN2, AT1G80780, AT5G44345, AT2G42970, AT5G16250, AT4G16070, AT4G14600, APC10, AT4G19645, AT4G30060, MPK3, TOPP1, HMG1, AT5G54020, AT3G09405, ARR15, AT5G56120, AT3G11930, AT5G01070, AT3G01230, AT5G25510, AT1G19330, ACX4, DL1B, AT5G39330,
AT3G03920, AT1G04425, FUT4, AT3G04525, AT1G18560, ROPGEF2, RHD3, PG2, YSL4, AT1G28390, AT5G60945, AT5G07572, AT2G48000, AT4G16050, AT5G47310, TES, AT1G80930, AT2G31560, XK-1, AT2G16015, AT4G01400, AT5G46680, AT5G41460, AT3G44960, AT3G48940,
AT5G24080, HA2, AT4G37445, AT1G61795, AT5G35945, AT3G49970, AT3G56720, AT4G08875, MAN1, AT5G18380, BZIP9, ATARD2, ENDO5, AT4G13110, APX5, AT2G42180, NADP-ME1, MBF1C, DPA4, PDCB5, AT2G23755, GAPCP-1, AT5G60520, AT1G72141, PS2,
AT3G02620, CYP86A1, AT1G30710, BSK9, AT5G65380, BMY3, AT3G29033, SCRM2, AT4G02325, AT3G10974, UBC25, RKF3, AT5G64790, AT5G56480, NTMC2T4, AT1G19170, CSA1, AT1G51823, MYB52, AT2G40480, AT2G19890, NAC3, AT1G73090, BETA-VPE, GSTU7,
AT4G01230, AT3G14185, CIP4.1, AT3G49990, AtIPCS1, AT1G61500, BGLU15, AT1G33770, AT2G47740, ATH9, AT4G30760, AT1G06990, RTFL6, AT4G11213, XT1, UGT78D1, DAN1, GBF3, AT1G31530, AT5G52180, AT2G42950, AT3G45080, ARF11, CHIL, RIN4,
AT1G08910, MYB86, AT3G12835, BGLU12, AT2G45135, PAP17, AT1G52820, AT2G46662, SUMO1, AT1G34110, AT5G22820, AT1G77580, AT4G12150, CAD1, RGL2, LCR24, AT5G02460, HFR1, MYB95, AOP1, AT2G23120, AT2G41710, AT5G05965, AT1G73810, AT3G13277,
HCA2, PPa5, CRK3, AT4G39970, GIS, AT3G48210, PAP28, CYP78A9, CYP71A24, RABG3d, AT3G15830, AT1G36060, SIP2;1, AT4G30130, AT3G50280, NHX4, AT1G15120, SRO4, AT4G28085, AT1G02610, PLE, AT3G55580, PDH-E1 ALPHA, AT1G79720, PUB25,
AT5G37280, AHL22, AT3G51720, AT1G30080, AT2G36300, TBL2, RKL1, AT3G61160, AT4G22485, AT5G56075, AT3G25400, AT1G49850, AT4G11020, AT3G04854, AT2G41480, AT3G32905, AT1G78070, AT1G21320, AT3G01620, GAF1, AT4G35750, AT2G03850, GCR1, AT1G61550, AT5G23903,
SERK5, NPSN12, SCRL19, AT1G24030, SDG35, ABCB18, AT2G17680, CSY1, AT5G03820, THIC, EDL2, SWN, AT2G22660, CDC20.1, IDL4, CYP71A19, AT1G54790, NF-YC10, emb2410, AT5G03090, AT5G60070, PRR9, AT4G15150, APTX, AT1G23037,
AT5G19890, AT1G52618, AT3G28510, AT3G51150, ATN1, AT3G60590, STN8, PHR1, AT4G10600, SHN3, ELC, AT1G70130, AT5G11325, AT5G19120, BGLU44, GR1, EXPA2, AT2G38370, AT5G09240, AFB2, AT4G04745, TCX2, AT1G77060, AT3G04180, AT4G14300,
AT2G38450, AT2G38544, AT1G51340, FBH1, AT5G66550, PUB38, AT3G50505, AT2G40570, OXA1, AT1G07480, AT3G10090, AT3G05165, AT3G45420, AT5G44574, MIR167b, FAH1, RRS1, AT5G02940, PIP1A, AT3G60490, AT1G09550, BSK3, AT2G47550, AT5G54220, GR-RBP6,
AT5G18260, CSLD5, AT4G02900, AT4G27660, CSLB06, TTL4, HVA22B, MDAR1, AT3G05155, AT1G67390, DPE1, TIC, CYP705A23, Iqd4, AT5G03345, AT5G40250, AT3G26480, RKD3, SQP2, AT5G64730, PBS3, AT5G01760, AT1G75800, AT1G22885, SCL1,
PUM22, AT3G27520, AT5G45275, AT2G22270, CLE16, AT2G33250, AT4G01410, AT4G16930, AT1G76290, EMB93, AT1G09880, CSLG2, DAZ3, ARPC1A, AT3G59940, AT2G46150, AT2G28625, MCM4, DWA3, GRP16, AT4G33940, AT5G24040, AT5G35460, AT4G14270, AT5G66780,
AT4G28440, AT3G51140, AT1G53120, ML2, UBC31, AT4G24610, AT3G20460, PAP2, AT1G10747, AT5G01350, AT5G26050, APM1, BEL10, AT3G10030, AT5G65580, MIR171c, AT3G30220, CYCB1;4, AT3G10310, AT5G58520, AT3G57110, AT3G01350, SDD1, AT1G26930, ERL2,
AT4G23910, RLP7, TOC132, AT2G27900, AT4G36970, AT1G67020, UCH3, AT3G27360, AZG1, NPQ1, PDF2.5, AT2G37070, AT5G47940, SNRK2.3, MKS1, AT3G02645, HIR1, AT2G05330, AT3G03130, SSE1, GDU4, GLTP1, AT1G02810, AT5G02570, AT5G23910,
AT4G22120, VIP2, AT2G01580, PTF1, AT3G29075, PEN2, AT3G21340, AT5G44375, AT1G26795, SCRL24, AT4G16355, AT2G46787, TYRDC, CHX18, AT1G22230, AT1G64590, AGP9, AT1G61200, AT1G51645, NAC6, DRB2, GUT2, AT4G39200, NHL2, UMAMIT40,
LQY1, AT2G43990, XW6, AT3G61118, HAM2, AT1G10900, AT5G47510, AT1G32763, AT3G03930, SMC3, AT2G40800, TRM18, AtCDC48C, AT5G61940, AT1G72530, AT3G23690, RDR2, AT5G47540, AT2G21670, AT1G56020, AT2G42150, AT5G65850, AT4G09860, AT2G19090, AT5G54010,
AT4G21903, AT1G75650, GATA14, AT5G02350, PI-4KBETA2, OCT4, AT2G37585, AT3G22040, AT5G61450, ABCB1, HMGB5, GGT1, AT5G52430, MUM4, AT2G04300, ILR3, AT1G28640, MIR869, NPC3, AT2G03913, AT5G52770, CYP76C7, AT5G10310, CIPK5, TT1,
MLP423, AT1G77280, BEH4, AT3G45800, LAC11, PXY, RID3, PAL1, AT5G51780, PRS, AT5G10946, AO1, UGP2, STP1, AT3G06700, AT1G09500, AT2G35170, PIP1;4, AT3G56350, AT3G06780, AT4G14301, AT1G47800, AT2G31990, AT4G29654, AT2G23060,
AT5G53720, AT4G10650, NRPD2B, MIR843, AT1G75370, AT1G50880, EDA40, AT3G50560, HOT5, AT5G65180, AT5G49215, AT5G61970, AT3G61870, AT1G32600, AT4G03115, AT3G22160, AT5G03435, AT2G28370, DAW1, RABA2c, AT5G51900, AT1G13448, GSTZ2, AT1G26350, AT3G23880,
AT3G55566, AT1G63105, PXN, AT5G02330, GolS2, AT1G77670, AT4G22380, WRKY46, CAM6, AT5G45560, GA2, SPR1, AT5G58340, GLP7, NET1B, AT4G31570, GLX1, AT2G47970, AT5G04710, AT1G68620, ASY1, AT5G08315, AT3G55420, AT2G43580, AT1G52810,
AL4, AT4G39810, AT3G02190, AT1G47885, AT1G08592, AT4G19250, ST4A, AT2G21220, AT4G19650, CKB3, AT4G11930, AT5G35170, AT5G16110, AT5G22600, SEN1, UBP17, NUDT18, AT5G49990, TBL20, CYP716A2, AT1G64910, SPX2, SRG1, AT3G29195, KASI,
AT1G67910, AT1G19835, AT5G18500, CYP71B26, NAS2, OSB3, DEG8, HSL1, SRD2, AT1G19340, FRS4, AT1G11360, AT5G59055, NAKR2, LAG13, AT5G52480, MYB3R-3, AT4G28230, TBL28, AT5G05710, AT4G34910, ProT3, AT1G16000, AT3G45770, ATCS,
AT4G30460, AT4G13790, AT5G49665, AT5G60090, AGL49, AT5G47090, AT5G10340, KLCR2, GI, PAP9, PGP1, AT5G26220, AT4G09060, AT3G25870, AT5G36930, EMB2753, ADH1, AT4G16610, ATPC1, ARI8, CCD7, AT2G21700, AT1G21520, TPPF, AT5G60060,
AT2G20250, DGD1, AT1G26190, AT5G18230, AT1G44740, AT1G69150, NAC007, ENODL9, AT2G16405, TRP1, AT1G69330, AT1G49500, UMAMIT47, AT5G23510, AT1G62450, AT5G08580, CYP715A1, ABCG1, PIP2B, PCB2, AT3G06760, HB4, RLK902, AT3G22250, CAK4,
AT3G01060, AT3G22730, RLP30, AT1G52990, AT4G02110, AT3G03550, AT1G28660, UGT84B1, AT1G58090, AT5G66260, AT3G51330, AT1G51620, GPAT1, AT4G29700, AT4G33490, AT5G45690, AGL53, CRK32, AT5G58412, WRKY23, AT5G49750, FRS8, AT5G28660, CYP71A12, AT3G50337,
ENODL3, CIP8, PGSIP5, AT5G28420, GAD3, WIP2, AT2G40650, AT3G28790, AT1G15590, RPN8A, AT1G01880, AT5G14330, RS41, AT3G27330, MLP31, NEK3, GLIP4, AT5G19510, AT1G78865, ROPGEF7, UKL2, PTR4, AT1G11185, AT1G18990, MLP34,
AT5G26890, AT4G13170, AT3G26750, AT5G05230, AT1G78470, ENODL13, HA1, AT5G57760, AT1G33100, AT3G43431, AT4G02800, AT2G15010, AT5G16730, AT2G16270, AT1G04330, AT4G18670, AT5G01910, AT4G36140, CYP709B2, AT3G07620, AT4G27870, LTA3, CENP-C, AT1G77620, AT1G27030,
ERD14, AT3G45450, AT1G69520, AT5G64816, AT5G44590, AT3G55140, AT2G21465, AT4G39404, AT5G25240, AT2G40110, AT4G12980, LBD24, AT1G73620, MAP1B, NRAMP5, AT3G14067, PMSR2, TT12, EGY2, ATL43, AT5G13720, AT3G13672, LHCB4.3, AT1G66910, AT1G19230,
AT4G37380, AT5G45910, AT2G31432, AT3G53600, AT3G46630, SCN1, AT2G15420, AT4G29960, DUF8, ITPK4, AT1G78860, AT5G16090, AT3G09680, AT4G30410, AT5G63280, AT3G28720, AT1G23052, AT1G27120, EIF4B2, AT5G23460, AT5G52530, AT1G03200, AT4G28430, UMAMIT4, MEE31,
AT1G04380, AT1G77250, AT3G58700, ABCB20, TL29, MAD2, AT3G56310, BGLU9, AT5G47700, AT1G30020, RAN-1, AT3G17080, AT3G27825, AT4G26485, NCED3, UBC20, TT10, AT4G33710, AT4G30150, AT4G38930, AT1G61180, AT3G27150, BGLU21, SBTI1.1, AT4G36750,
PDV1, ACT12, AT3G01010, AT1G50110, AT5G59616, TI2, AT5G34780, AT5G08320, NAT8, KCS5, AT3G59800, CYP71B11, TPR16, AT4G13370, AT4G11910, AT3G26050, AT4G01355, AAE17, MLS, AT5G21100, AT3G59765, AT4G23620, sks9, CYP98A3, AT3G48800,
ALN, AT3G27540, DFC, AT1G29820, AT3G13275, MRN1, AT3G50685, AT5G55660, DSI-1VOC, AT1G32520, AT2G45590, CYP82C4, VEL1, MIR840, NRPB6A, AAC2, FBA6, AT5G04480, AT1G33820, CYCB2;2, AT2G34185, AT3G59440, GUN1, MIR163, AT4G40070,
AT3G15720, NET2B, AT1G68862, AT5G02680, IRX14-L, AT4G21215, 2-Cys Prx B, AT1G08280, AT3G18460, TRM12, MAG2, KOM, AT2G22520, ERF12, XTH7, UMAMIT8, sks8, AT2G40660, AT2G33006, AT3G62790, IQD14, MYB117, AT1G53600, LSU2, AT3G27968,
NPX1, AT1G01540, PP2-A8, LSH2, AT2G22941, ERA1, AT1G52905, LOB, GRL, RLP12, AT5G65910, AT3G48344, AT2G28130, AT4G40042, NAC2, MCA2, ASG5, VPS35A, ATCRT1, OTP51, GDPD2, AT5G55360, AAP8, CYP94D1, AT3G19780,
APL3, AT1G13160, EPS1, AT5G11970, NDB1, ALG10, AT5G42740, ROT4, AT5G42150, AT1G67570, OPT6, GGPS4, UGT85A5, AT1G55590, AT1G07476, DAF1, AT4G03635, AT1G19110, AT4G28030, AT4G07965, AT1G09360, ELO3, UBC19, AT4G01610, AT5G04700,
AT5G37010, EXPA12, AT1G74440, RAD51C, HA3, PA200, UBP10, AT1G15740, AT1G08220, AT3G14760, RUP2, AT3G56460, AT3G55390, IAA1, AT1G25320, MSH7, AT5G43310, AT2G22420, AT2G02690, ESP, AT5G45920, AT1G49870, SVB, SIS, AT5G09976,
AT1G04778, AT2G20170, RK1, AT3G55840, AT3G51650, AT2G32520, PLDDELTA, OFP18, AT1G49900, AT2G27660, NUDT11, AT5G45780, EMB1006, AT3G48810, ATSPS4F, AT2G10950, AT3G03680, AGP16, AT1G51805, AT1G55690, NAGS1, AT1G60505, AT3G15604, AUR2, IKU2,
AT5G50740, CAT3, PDE320, HON5, AT1G07650, AT2G36940, FIP2, COI1, AT5G42370, CALS1, AT3G51636, PGAZAT, CKX7, AT5G06750, AGO4, AT1G22651, PDE135, SWEET1, AT3G51440, JAZ4, AT5G11620, AGF2, AT3G57100, AT5G56900, AT2G32760,
CRR4, AT1G63510, AT5G64600, AT2G37910, AT2G42190, NAC088, AT5G03944, CSLC6, AT5G19270, PERK4, mSFC1, AT5G42410, GLU1, CHX9, RPS4, AT2G46360, NF-YB7, ERD9, AT2G47790, AT2G22530, DPMS3, AT3G27910, AT5G57123, RLP21, AT1G62333,
AT1G66220, AT2G13770, PM-ANT, PSBP-1, AT1G01890, YLS9, AT1G59970, LECRKA4.1, AT1G80940, HAC5, AT2G33180, RIP5, ATMAP65-6, AT3G62560, AT2G21680, AT4G28000, AT4G32860, HAT3, ATL9, AT1G52855, AT4G03410, AT4G01730, AT1G79470, LSU3, AT1G18390,
AT4G22870, AT5G26730, AT5G12040, NAC080, AT3G18170, MYB6, AGL82, AT5G64540, UGT76E12, RLP3, AT3G02650, AT5G20970, AT2G02835, AT5G08720, AT3G49790, AT4G36640, AT1G62420, AT5G22050, AT5G41140, CPUORF47, AT3G10350, GSTU19, AT1G23790, AT3G44100, AT4G37660,
PRS3, VSP2, AT2G45290, CYP710A1, AT5G64401, SNOR111, AT1G27550, AGL89, AT1G68340, LCR83, RALFL14, AT4G40011, RPN10, GSTF3, BARS1, MES5, AT1G02600, AT5G58800, AT5G59470, AT4G31830, RCD1, AT3G21540, AT3G45070, ADS1, LSM6A,
AT3G50350, AT2G14710, MLP-300B, AT4G39160, NF-YA1, AT4G14490, ELF6, IRX12, AT1G62780, AT5G25100, CDC20.3, AT3G45243, AT2G33360, AT4G10140, DRP4C, AT3G61560, UBC37, NSH3, AT3G26115, AT1G27580, AT5G02090, ATHB-15, AT4G17585, DOF6, AT3G48410,
AT3G57680, AT5G44565, AT4G11040, NdhO, MTN1, AT5G03700, TOP3A, AT4G23500, GPAT4, NRPD7, RR19, AT3G45940, AT1G78480, AT4G23680, GSK1, AT1G29240, AT5G13470, AT2G42110, RL5, CYP86C4, hemb2, MC5, AT5G15510, CIPK26, AT4G04980,
AT2G36630, AT1G36100, AT1G15610, WRKY72, PUB45, AT3G62180, AT1G31950, AT1G74580, AAE11, CBL6, AT4G08910, GLE1, AT3G20530, ARO1, GH9B7, AT4G08867, AT5G11010, CKA2, AT4G15030, AT5G06730, AT2G07280, AT5G58510, LACS9, AT3G02890, AT3G52860,
AT5G65445, PMP22, AT1G47497, ABR1, AT3G53380, AT3G12650, AT3G22410, SWEET11, AT3G25590, MIR172a, AT1G06470, AT3G16310, BSK10, AT4G02655, AT4G09120, AT3G57470, AT5G47710, GSTU5, AT3G04960, AT5G49600, ABCG43, AT5G48540, VPS41, AT5G38170, AT1G35400,
AT2G33970, YLMG1-2, AT2G38000, AT4G26670, AT1G08800, CYP96A9, AT2G43690, ST4C, AT2G18530, AT5G19740, P1R1, PDE338, SPL, AT5G13970, EMB2219, AT3G05610, AT2G15695, AT4G08967, AT3G30300, AT1G61880, AT4G32924, YUC10, AGP4, TRM27, AT2G03550,
TRM7, AT1G49580, PEP, AT1G20300, ARF8, AT3G52920, AT4G22650, AT4G21323, AT1G78840, SMZ, AT5G18490, AT3G49305, PSS1, AT5G52550, MAP2A, AT1G35340, HOL1, AT1G02305, RBL3, AHL20, KINESIN-12B, AT3G49142, AT1G03320, AT1G32410, AT5G47000,
AT4G36648, AT3G19000, AT3G55672, ATMDAR2, AT1G70420, AT5G16990, AT4G36520, AT2G10450, AT5G03660, AT3G29630, SYP111, NAC017, AT1G74770, AT2G36980, AT3G46870, AT4G38690, AT2G47350, AT1G60160, MYB47, AT4G01290, AT1G69570, AT5G44080, AT2G14846, PHYB, AT1G52200,
LYM3, AT1G77660, AT5G15260, AT2G34186, AT3G02200, AT4G35730, AT1G48180, AT5G02021, AT1G80120, PEPR1, MDP40, BUBR1, CDC27a, AFB3, AT5G24620, AT3G55665, AT4G13490, DBP1, AT5G26146, AT2G35820, AT5G48310, AT5G14770, AT1G02575, AT5G27510, AT1G67865,
SK 11, SCPL11, AT1G13530, AT3G48400, MIR398a, AT1G52420, ATMRK1, AT3G57720, AT5G66770, AT4G30090, AT5G09975, AT3G26100, TIP, AT1G35220, AT2G32140, RBP47C', CHX17, AT1G07580, AT1G53340, AT1G18050, AT4G01535, AT5G41614, AT5G45760, AT5G44575, AT1G60070,
AT3G49450, ALPHA-SNAP2, AT1G10530, SCAR4, AT5G65609, NAC003, AT2G33815, AT2G42310, AT4G28460, G6PD5, AT2G39040, AT1G12030, AT5G23520, AT2G25220, AT3G60180, AT2G36026, AT2G46640, QWRF8, LTP, OZF1, AT1G16100, ABCG27, NCED2, AT5G55670, AT1G19000,
AT1G75388, AT3G45220, HEMG2, AT3G46770, AT5G45480, ATK5, AT3G55890, NAC100, NSI, AT4G21660, PR4, AT4G25300, sks17, DUR3, CKL6, BTF3, AT5G07980, AT3G52470, FIP37, AT5G60700, AT3G21610, AT2G14760, AT1G01225, CDF3, AT1G67860,
ACLA-2, AT5G35603, AT3G49510, CLE14, AGD9, AT5G44040, emb2394, AT2G32487, AT5G64690, AT5G11080, AT3G20510, ML5, AT3G60750, IRX14, AT4G21640, NOL, RLP34, AT5G51180, CRF2, AT3G10970, AT5G63990, AT1G27590, AT2G18330, AGL83, AT2G41890,
AT3G24535, AT1G52560, CRK26, MYB114, PLDGAMMA1, AT1G54020, AT4G03120, AGL57, AT2G13422, DFD, RGLG4, AT1G59570, AGL23, AT4G07932, AT1G05136, PUP8, AGP2, PSAD-2, AT2G31420, SEP3, AT3G17626, AT4G37022, CDEF1, AT1G03710, AT5G65320,
AT5G47180, AT5G44760, AT2G03330, AT3G50695, ELF9, AT2G17070, LCR23, AT5G60240, ARLA1D, AT2G32415, CYP71B14, AT5G43740, AT4G26340, AT4G16330, AT5G09850, PHYLLO, AT1G30600, AT3G24640, AT5G19210, FUT5, EMB2758, AT1G68490, AT5G35631, SWEET3, AT2G28330,
CYP71B2, AT3G18773, MEE9, AT5G43570, AT5G58390, AT1G47395, PCME, TUB4, SLY2, SFP1, PRP4, AT1G23030, AT4G37210, AT2G24460, AT2G37610, U11/U12-31K, AT4G01575, LAC5, AT4G38200, AT3G43490, AT2G32280, PAO3, AT1G59950, AT1G80180, GLP5,
WRKY66, GXM3, AOC1, AT4G23090, OFP8, SOS2, XTH11, HAB1, AT2G17140, RD28, AT2G29180, GLC, EMB1241, AT3G45950, AT4G18422, UVI4-LIKE, SRF6, AT3G58910, ROPGEF6, LEW3, AT1G33850, AT5G45470, SC3, AT4G25690, AT5G23027,
RS2Z32, AT1G10490, AT2G18876, AT2G47640, AT5G41420, AT5G06755, PQL3, AT1G75060, ENOC, AT5G35180, AT4G25610, MTK, TUB8, AT1G26620, AVA-P4, ERD7, AT3G17020, AT5G13340, RS31, LOS2, AT3G01202, AT5G15620, IDH2, AT3G23245, AT2G35420,
AT5G37290, AT2G30930, SLP2, CAX5, AT4G23670, AT1G21510, AT3G25750, AT1G76994, AT1G49290, AT1G75580, XTH32, AT2G40560, AT5G59662, PRF4, AT3G16180, IAA14, AT1G63870, AT1G25240, AT2G34190, FUT12, AT1G31335, UBC29, FRO4, AT5G56850, AT2G12461,
AT1G79620, FMO1, AT1G24060, AT5G13350, GC4, AT1G24360, AT5G24593, SAC3B, AT5G10570, CYP94D2, AT3G04220, AT2G18610, AT5G59970, AT4G40065, AT2G14160, AT1G74060, FED A, WRKY12, PGIP1, AT5G62370, AT3G28310, AT4G37710, ECT4, CYCA1;1, EIR1,
AT5G18130, AT5G54050

Regulon: PC-MYB1 binding targets
Family: MYB
Product: Homeodomain-like protein
GEO sample: GSM1925441
